Organism: Homo sapiens
Source: Gene Ontology annotations
Aspect: biological process
Evidence codes: IEA electronic annotation

Genes annotated directly (1):
- CYP1A1 (cytochrome P450 family 1 subfamily A member 1): involved in, IEA

GO term: insecticide metabolic process
The chemical reactions and pathways involving insecticides, chemicals used to kill insects.
Identifier: GO:0017143
Synonyms: insecticide metabolism
Parent terms: is a xenobiotic metabolic process; is a toxin metabolic process; part of response to insecticide
